Organism: Rattus norvegicus
Source: Alliance of Genome Resources disease annotations
Evidence codes: IEA electronic annotation

Associated genes (1):
- Lgi1 (leucine-rich, glioma inactivated 1): implicated via orthology, IEA based on LGI1 (Hsa)

Disease: developmental and epileptic encephalopathy 121
A developmental and epileptic encephalopathy that is characterized by neonatal- or infantile-onset epilepsy, global developmental delay or intellectual disability, and death in infancy, childhood, or early adulthood and that has material basis in homozygous mutation in the LGI1 gene on chromosome 10q23.
Identifier: DOID:0051090
Synonyms: DEE121
Parent terms: is a autosomal recessive disease; is a developmental and epileptic encephalopathy
